# red color blindness

Organism: Homo sapiens
Source: GenCC gene-disease validity submissions

Genes (1):
- OPN1LW (opsin 1, long wave sensitive): strong (x-linked, Labcorp Genetics (formerly Invitae)) PMID:8213841 PMID:10982039; definitive (x-linked, ClinGen) PMID:10191338 PMID:12051694

Identifier: MONDO:0010565
